Organism: Homo sapiens
Source: Enrichr library Rummagene signatures
Set type: gene sets mined from supplementary tables of open-access papers
Resource: https://rummagene.com/

Labelled down (444):
ABRAXAS2, ACOX2, ACSL4, ADAM15, ADGRG1, ADI1, ADIPOR2, ADK, ADO, AGR2, AKR1A1, AP2S1, APH1A, APP, ARAF, ARHGAP1, ARHGDIB, ARHGEF2, ARL6IP6, ARPP19, ARSB, ARSJ, ARV1, ASAP1, ASNS,
ASXL1, ATF4, ATG9A, ATP1B3, ATP5IF1, ATPAF1, B3GALNT1, B4GALT3, BEX1, BEX2, CALB2, CALCOCO2, CAP1, CASP2, CAV1, CBX2, CCDC15, CCNA2, CCNB1, CCND1, CCNE2, CCNG1, CCNJL, CD320, CD68,
CDC23, CDC25A, CDC42SE2, CDCA7, CDH4, CDK4, CDK6, CDKN3, CENPF, CENPU, CEP83, CERS5, CERS6, CFL1, CGGBP1, CHD1, CHRAC1, COL17A1, COPS7B, COX20, CREB3L2, CRTC3, CSF1R, CSRP2, CTCFL,
CTDSP1, CTDSPL, CTSB, CTSC, CUEDC1, CUX1, CYB5B, DAAM1, DCAF7, DDIT4, DDX60, DEK, DEPDC1, DHX37, DMAC2, DNAJB9, DNAJC24, DNAJC9, DNM1L, DTL, DUSP22, DUT, E2F2, E2F3, E2F5,
EEF1A1, EEF1A1P5, EFCAB14, EFHD2, EI24, EIF2S2, EIF3H, EME1, ENPP1, EPAS1, EPCAM, ERGIC1, ERLIN1, ETS1, EVI5L, EZH2, F2RL1, F8A1, F8A2, F8A3, FAM167A, FAM24A, FAM24B, FANCG, FBXO5,
FEM1A, FEN1, FGFRL1, FKBP1A, FKBP1C, FLOT2, FOSL1, FOXJ2, FOXM1, FOXN2, FOXN3, FUCA2, FUT8, GGH, GINS2, GINS3, GJB2, GLCE, GLRX5, GMNN, GNA12, GNAI2, GNPDA1, GOLIM4, GOLPH3L,
GORASP2, GPT2, GRN, H1-0, HAS2, HCFC1R1, HDAC1, HEBP1, HELLS, HERC6, HIRIP3, HMGN2, HMGN5, HNRNPA2B1, HNRNPDL, HNRNPH3, HPSE, HSBP1, HSD17B10, HSPE1, HTRA1, ID1, ID3, IFI44, IFIT1,
IFIT1B, IFRD2, IGFBP1, IL11, IMPDH1, IRAK1, IRAK2, ISG15, ISG20, ISY1, ISY1-RAB43, ITGA6, ITPRIP, JADE2, JPT1, KIF11, KIF20A, KIF4A, KIF4B, KLF13, KLF4, LAMA3, LAMC2, LCLAT1, LDHA,
LEF1, LIG1, LLPH, LMAN2L, LMCD1, LMO4, LRRC40, LYPLAL1, MAD2L2, MAF1, MALL, MAMLD1, MAP2K1, MAP3K11, MCFD2, MCM2, MCM3, MCM5, MCM6, MCRIP1, MED8, MET, METTL1, MKI67, MKX,
MMS19, MOAP1, MPC1, MPP4, MSH6, MTA2, MTDH, MTMR9, MUC5AC, MYPOP, NAA50, NAA60, NAGPA, NCAPD2, NDC1, NDRG1, NFIL3, NFYC, NIBAN1, NKIRAS2, NMU, NOP56, NOTCH1, NPAS2, NRGN,
NSA2, NSMCE4A, NUP210, NUP214, NUP62CL, OAF, OASL, PABIR2, PAICS, PAPOLA, PAQR3, PARP1, PCK2, PCLAF, PCNA, PCOLCE2, PDCD4, PDLIM7, PEA15, PEF1, PEG10, PER2, PHF19, PHGDH, PIGB,
PKIA, PKP4, PLEK2, PLEKHA1, PLPBP, PLPP3, PMF1, PMF1-BGLAP, POLA1, POLQ, POM121, POM121B, POM121C, PPARG, PPP1R11, PRIM1, PRR11, PRSS1, PRSS2, PRSS3, PRSS3P2, PSAT1, PSME3, PTGES, PTMS,
PTPRU, PTTG1, PTTG2, PTTG3P, PYCR1, PYGB, QDPR, R3HDM1, RAB11FIP2, RAB31, RAD21, RAVER2, RBBP7, RCC2, RGS17, RIC8B, RNASEH2C, RNF34, RNF38, RPIA, RPL13A, RPL14, RPS6KA5, RRAS, RRAS2,
RTL6, RTL8A, RTL8B, RTL8C, RTN4, S100A2, S100A3, SATB2, SBDS, SCMH1, SDAD1, SEH1L, SEMA4B, SEMA4D, SEMA4F, SGPP1, SH3GL1, SH3PXD2A, SHMT1, SHMT2, SIAH2, SIDT2, SIRT1, SLC1A5, SLC25A36,
SLC29A1, SLC35A4, SLC37A4, SLC44A1, SLC44A2, SLC6A9, SLC8B1, SLCO4A1, SMC4, SMPD1, SOCS2, SPC25, SRPRA, STEAP1, STEAP1B, STING1, STK39, STK40, STMN1, STMN3, STOM, STRAP, STX1A, SUPT16H, SURF4,
SYNCRIP, TACSTD2, TAF5, TAX1BP3, TBC1D13, TBC1D2, TCF3, TGFBR2, TGIF2, THAP12, THBD, THOC6, TK1, TM7SF3, TMEM109, TMEM158, TMEM181, TMEM184B, TMEM43, TMEM71, TMEM97, TMPO, TMUB1, TMX4, TNC,
TOP2A, TPBG, TPD52, TPI1, TRIB3, TRMT5, TSEN15, TTC19, TTF2, TUBB, TUFT1, TXNIP, TYMS, UBA52, UBP1, UCN2, UGT8, ULBP1, ULBP2, ULBP3, UNG, UROS, USP39, VAMP2, VCL,
VEGFA, VEGFC, VPS37A, VPS4A, XBP1, YY1, ZDHHC12, ZDHHC16, ZDHHC8, ZMYND11, ZNF22, ZNF281, ZNF282, ZNF358, ZNF395, ZNF580, ZNF689, ZP3, ZZZ3

Gene set: PMC5573726-41598 2017 10189 MOESM1 ESM.xlsx-miR-34c Down Reg genes-ILMN Gene
Study: PMC5573726
